Organism: Homo sapiens
Source: Harmonizome dataset Reactome Pathways 2024
Set type: pathway
Association: protein-pathway associations from curated pathways
Measurement: association by literature curation

Genes (12):
AADAT AASS ALDH7A1 CRYM DHTKD1 DLD DLST GCDH HYKK PHYKPL PIPOX SLC25A21

Set: Lysine catabolism
Link: https://reactome.org/PathwayBrowser/#/R-HSA-71064
